ZNF197 (zinc finger protein 197)
Homo sapiens, GTRD 20.06

Method: at least one ChIP-seq meta-cluster of the factor in the promoter, -1000 to +100 bp from the transcription start site

Bound genes (729):
SPINK4, PAFAH2, ZNF484, TMED10, XIST, PPP1R12C, PCBP1-AS1, AC100830.2, SCRT1, RNY3P11, PUM3, ENSG00000267750, NOSIP, ZNF649, SH2D6, RANGAP1, FAM178B, UBE2V1P4, SH3GL1, LHFPL5, UQCRH, BSG, AC012485.1, BZW2, CARD8-AS1,
ENSG00000257800, PRKCSH, MDH1, SCIRT, CELF6, ENSG00000233264, AC090023.2, ERVK3-1, LYPLA1, UROS, LINC03023, ENSG00000273025, SEM1, SAP30-DT, CCDC137P1, CCDC88B, RUFY1, GRM1, KHK, ANKS6, CLTC, CFL1, RN7SL75P, ZNF32, WSB1,
MIR4309, TCERG1, NOS2P4, PIPOX, MRPL24, ENSG00000267036, ATG4C, PODXL2, TXNDC11, DAZAP1, NUDCD1, ENSG00000169084, AP2A2, BABAM1, TLE5, EPC1, ENSG00000235035, STRIP1, DFFA, ATG9A, SGPL1, LOC105374943, RBM6, RPS26, SLX4IP,
ENSG00000217643, COX15, NDRG3, IKZF2, TFDP1, B4GALT2, BSCL2, ENSG00000266929, IMPACT, NFASC, PTDSS2, ACACA, LHX3, AL034397.2, MIR4766, CARMIL2, ENSG00000269476, SAP30, SRCIN1, UCKL1, MYB, SLC9A3-OT1, ACSL3, USP6NL, LOC124903670,
SAMD9L, BTRC, ENSG00000225670, TMEM115, MYO1D, LRRC41, UTP11, ENSG00000273596, ATG4B, UNK, MICA-AS1, MAPK8IP2, HTR5A, OAZ1, C11orf21, MIR1205, FBXO34-AS1, IFRD2, GTF2I, SNAP25-AS1, TACO1, VIPAS39, ZUP1, ZNF280D, RABGAP1L-DT,
ENSG00000163156, MARS1, KCNK1, LINC01898, KRABD3, ADNP, TBL1X, EOGT, AC123595.2, PHF13, BCORL1, WASF1, IFTAP, C19orf81, MEF2C, FBXL3, NOS3, ZFYVE1, KAT7, CPEB4, NFE2, PPP2R3B, XYLT2, SUMO2, SIPA1L3,
HMBS, TBX6, COMMD3-BMI1, PADI2, DNAAF5, MIR4531, TYW2, MPND, SNAPC3, AC001226.1, VCPIP1, SFI1, TMEM160, THADA, TMEM266, BTBD9, ENSG00000267676, ENSG00000261575, GSPT1, ZNF569, ENSG00000261092, C17orf58, ASIC4, HERC1, NSD1,
SNORA74B, RBL1, CLPX, TFPT, PTPRN, TIMM21, MIR7-3, CRYBG2, SH3BP5L, ACTG1, KDM4C, STAT3, SRRM3, NRDE2, CXXC1, GFER, CREBL2, PTPRN2, ENSG00000282024, SAXO5, IL1R1, CPQ, GRK3, PNKD, ASAP3,
MARCHF2, N4BP2L2, ENSG00000279663, RNF144A, LINC01287, MAPT, ENSG00000202360, ENSG00000261439, ZSCAN31, TMEM70, MADCAM1, LINC01275, SLK, ENSG00000267265, PIGL, PPP2R2C, DNAJB2, GNG4, ZNF821, TMEM14B, ARRDC3, CEP290, UBA5, TSPAN7, GALM,
MRFAP1, ELOC, ENSG00000219532, LOC107984948, PI16, ENSG00000230647, ZNF236, RUNDC3A, CASK, CDKL3, ZNF221, GPAT4, SLC4A2, RIN3, CAMKMT, MIR3124, AL161937.1, TMEM181, CCZ1B, ARMH4, ENY2, WNK1, NPEPPS, DENND1A, BANCR,
OSBP2, DCK, SCGN, AAMP, PLAU, DENND5B, ZNF570, STAT5B, TADA2A, ING3, EFNA3, SCAF1, SUMO3, CHD7, ZNF331, TMEM11, ENSG00000253981, CMTM3, MINDY2, CDHR2, PPP1R12B, ENSG00000254275, PPP1R15A, FBXO15, VTN,
WDR87, SCG3, MLLT10, ALB, GAREM2, USE1, RNVU1-15, TPH2, PHB1, ZNF605, TSC22D1, PPM1E, ZNF37BP, IKBKB-DT, MIR4729, SCG2, ANO7, GYPE, AC007029.1, ZNF84, PGP, ZNF341-AS1, IKBIP, VARS2, IKZF4,
SCAMP5, ATP13A1, ENSG00000255234, ENSG00000158169, LYSMD1, ALG6, YEATS2, RNU6-169P, FBXL16, RNA5SP60, SRD5A3-AS1, GRK3-AS1, PPOX, HIKESHI, LINC01732, STAU2, RABGAP1L, SNX12, KCNC3, XKR9, RNU7-55P, C1orf159, APBB1, KBTBD6, RANBP10,
PALS2, MKKS, ARID4A, CLSTN1, PRSS27, PRKCA, CFAP99, AFG2B, ENSG00000200895, SMARCA4, LOC101929566, AC009139.1, TMCC1-DT, NFIX, AHI1, PHF12, BMAL1, CORO1A, ENSG00000197536, UBE2Q2, ENSG00000227406, TCP11L1, MMACHC, PCSK6, PRMT3,
UNC13A, KRTAP2-4, CABIN1, ZNF225-AS1, GNB1, TAL1, LINC01098, FAM117A, NOP53, STARD10, AHCYL2, TOR1A, AC004917.1, ACP2, CCDC146, MUS81, PRKD3-DT, ENSG00000235945, CPNE2, AHSA1, SYNGR1, SMARCAL1, TMTC3, U47924.1, ZNF236-DT,
METTL3, ARAP1, CAMKK2, ENSG00000225138, UBXN4, RPP40, CRADD, AC034102.3, PTBP3, APAF1, SEL1L, LARS1, CARD8, ADAM9, MACC1, GFUS, CBFA2T3, ENSG00000261304, ZFYVE28, RHOBTB3, ZNF615, AUP1, HMX3, SCAMP4, LHFPL4,
STAP2, TMCC1, RXRA, PA2G4, ENSG00000144785, YPEL4, STK25, AC012065.1, CLDN14-AS1, PIK3AP1, CCDC174, ZSWIM9, PRKD3, RNASEH2C, ABCA5, GNB4, LINC02610, CDH23, GPR6, CDC40, ZNF227, CCP110, ENAM, C6orf89, NNMT,
CNPY2, AL138762.1, RPL23AP77, DDX23, ENSG00000124224, GNB1-DT, UBE3C, ENSG00000223745, SIAH1, CCDC92B, RAB7A, CHGB, FASN, ECH1, ZNF350, CCDC137, ZBTB46, IZUMO1, ENSG00000249307, THUMPD2, PTK2, ADAT3, FCHSD2, LOC124907890, FASTKD1,
UBTF, ENSG00000230910, ZNF140, TM2D2, NPEPPSP1, HEMGN, CRTC2, DNHD1, PKN1, KCTD10, SLC14A1, ENSG00000213204, RN7SKP192, LARP1, LASP1, EPC1-AS1, PATZ1, CDCA3, ATXN7L3, RNU6-218P, RUNX1T1, LIG1, WWP1, CYB5R3, OPLAH,
NR1H3, FLYWCH1, DHX40, DEDD, COMMD3, ENSG00000279565, ST7-OT4, TRABD, EXOC6, ACVR1B, PANK4, COXFA4, TXNDC15, BICDL1, AL132711.1, GIRGL, HIF1A, HTRA2, ENSG00000237525, MINDY2-DT, WDPCP, WDR82, HM13, KBTBD6-DT, EHBP1L1,
ENSG00000273734, LOC102723831, POGLUT1, GAB2, CUTC, MRPS22, PROSER2, MAX, AMMECR1, NOXO1, KCNAB1, NR3C1, CAPG, AKIRIN2, MIR7-3HG, ADGRB3, SEC61A1, GPR158, HSPA9, NAGLU, AL672277.1, ENSG00000227910, BLOC1S4, CRB1, DESI1,
AL080313.1, GHITM, ENSG00000163602, ENSG00000237947, ENSG00000270024, ERMAP, ENSG00000255136, H3-3B, BARHL1, SPTBN4, ART4, TMEM11-DT, OTUD7A, SYT3, IRF2BP2, CHCHD2P1, SYN1, NEUROD4, CCAR1, CCDC88A, CYB561D2, NEK6, THAP4, DENND5B-AS1, UBAC1,
KCNK12, CDK5, COX7A2L, GP6, CSNK2A1, SACK1A, SEZ6, DGCR8, PSMA3-AS1, HTR1A, CACYBP, ENSG00000259899, LEMD2, LINC02777, USF2, ZNF175, GLRA1, CALCOCO1, AC010654.1, XTBD1, SLMAP, BOD1, SEC24C, MITF, PDE4C,
AL691403.2, RN7SKP168, ENSG00000228283, LUCAT1, GRHL1, ENSG00000235494, LNCATV, MANEAL, STAU1, ENSG00000258655, AP2S1, TSNAXIP1, TMEM39A, USP31, NPPB, ENSG00000279677, LACTB2, NPRL2, RAB29, DYNC1I2, LOC105379327, UBE2E2-DT, AC002310.2, LINC01929, FBXO38,
CBX7, FAXDC2, AC009509.2, RNF130, ENSG00000250496, TRAJ23, ODAD3, SFXN1, CYB5R4, AL392086.1, TPGS1, SHLD1, MEIS2, FBXL19, MYCL, ADCY9, DR1, UBE2E2, GPR19, SMPD3, PACS2, PREPL, MEF2C-AS1, NPDC1, BANP,
MIR130AHG, GTF2H4, ABLIM3, PCSK6-AS1, ARHGAP5, CLEC16A, SBK1, MYO3B-AS1, ZNF688, NUDT13, CRCP, AKR1E2, UBE2O, CCDC124, FCSK, MYL4, THYN1, TRIM33, ENSG00000229947, PHLPP1, ACAD8, ZBTB38, ENSG00000250129, PTBP1, NSD2,
PRPSAP1, ANKZF1, C8orf44, PLEKHA1, RNA5SP324, MRPL48, ZNF776, ZNF585A, KBTBD7, ZNF417, ENSG00000273257, BTNL9, PGBD5, ENSG00000214439, ENSG00000223528, CCDC90B, AC099811.5, ZNF225, AMER3, RNU11, MPZ, CHMP4B, ATF7IP2, TCEA2, KCNH6,
ENSG00000269307, CHFR, FYCO1, GFM1, TRIB3, KCNIP2, ST3GAL2, AP3B2, ZC3H7A, DOLPP1, AL360012.1, MIER1, HDAC8, SNHG5, NRG4, FBXO34, AL133467.2, ENSG00000247199, SLF2, ZFP37, FZD3, LEPROTL1, SMIM2-AS1, SKIL, GPKOW,
CLP1, MAN2A2, CCDC163, MIR7155, ZMAT1, ZNF444, ENSG00000260498, ACAD10, NIFKP7, COX7C, BUB1B, ZNF84-DT, PISD, SEPHS2, LSM10, UBXN2A, RABAC1, SETMAR, ENSG00000004866, TM9SF4, PLEKHF2, GIT1, LINC01347, RIC8A, PRPF31,
TULP2, ZBTB14, ENSG00000213888, AC084871.1
